Set: hsa-miR-4667-3p
Species: Homo sapiens
Database: Harmonizome dataset TargetScan Predicted Nonconserved microRNA Targets
Link: http://www.targetscan.org/cgi-bin/targetscan/vert_70/targetscan.cgi?mirg=hsa-miR-4667-3p
Set type: microRNA
Association: target gene-microRNA associations predicted using nonconserved miRNA seed sequences
Measurement: association by computational motif search

Genes (725):
MPPED2, TRIT1, PDE3A, DNASE2, RNF138, BTK, ZNF234, MDP1, KIF5B, DPPA2, DNAJC12, PSMD10, SMPX, ESF1, SERTAD3, MAGI1, BCL2L11, PCGF6, SMIM10, CLDN1, MYOCD, MON1B, TOX3, UVRAG, AUNIP,
CNTNAP2, GPR158, TUSC2, CABP7, TBCEL, CLOCK, AOPEP, TUBB6, CNKSR3, TARS3, CNR1, BSPRY, EPHB1, GRAMD2B, BRAP, RFXAP, GCNT3, DAPK1, SEC22A, CPEB3, HOXB7, KIAA0040, TARS2, PPP1R14D, TUBB1,
LRRC8C, MRNIP, SLC46A3, ADCK2, NDNF, PRKCH, DAZAP2, ODF2, RAP2B, ADTRP, RAB24, NDC1, ZWINT, TBX4, DENND5B, PPP1R3G, SLC16A1, MRPS27, ENOSF1, F2RL2, TEKT2, SLC20A1, MTUS1, EVA1C, GPC2,
EFCC1, FAM110D, DHFR, C17orf78, GAS2L2, PARD3B, HARBI1, CHRDL1, POFUT2, ASTN1, AMER1, KRT32, SP6, CNNM2, KBTBD13, RAD54L2, FAM133B, TMEM121B, TRAPPC14, FOXA2, RTL5, MYDGF, KLRG1, MAP3K10, TOMM40,
PRTFDC1, PPP1R1A, INHBC, LAX1, SLC25A43, PRMT2, DCLK3, CALHM1, SPATA2, IL21R, E2F3, TNFRSF13B, SRP19, FXN, GLT1D1, GEM, CANX, MTARC2, RNF26, NLRP1, POFUT1, ERVV-2, UBXN2B, CHPF, ABCB11,
PRR29, HSD11B1L, AGPAT4, UQCRB, SLCO1A2, ZNF33B, COL12A1, RHOV, ADRB3, ZNF678, ARL11, PCDH10, CALML3, BABAM1, EID1, PABIR3, PRPSAP1, TUBD1, AADAT, RBL2, DNHD1, ARHGEF7, PLAT, NOM1, TBL2,
SNAI3, MMRN2, ACBD7, SDK2, HHAT, SLC67A2, PCDH1, HAS3, PNMA5, RASSF10, NIBAN1, ZNF676, UCP3, FGF11, TRIM48, PRMT3, RETREG2, ALPK1, LGALSL, ARRB2, SYDE1, NCAM1, DHODH, ZNF800, GBP3,
GAPT, PHF1, ZCWPW1, HIPK2, KLF6, USF3, CCND2, LHFPL1, NCAPH2, MIEF2, IL1R1, ANTXR1, TMEM50A, NAV1, YBEY, FAM78A, PIGR, ZNF579, ZNF33A, PHF19, P2RX4, EMID1, UROC1, DPH2, DPH7,
ZNF248, MBTPS1, VTI1B, C2CD5, RASAL1, PDGFRB, PHF21B, ANKRD20A3P, NECAP2, CYP27A1, CAMK1D, STRADA, CALM3, LY6G6C, SNX19, SLC25A27, CNIH3, XYLB, RILPL2, B3GNT1, SLC35B4, ZNF691, KLC3, HNF1A, MTMR14,
KCNJ14, FCHSD2, SIDT2, SERPINA5, NFE2L1, ATXN7L1, PHF7, GOSR1, NRN1, TNFRSF25, MADD, GPR55, PLCXD2, TM6SF2, TECPR1, HM13, CD93, LRRN2, ARHGAP39, CLTA, METRN, CACNA1E, SCMH1, TRIM11, SLC2A14,
VPS37C, SCCPDH, TXNL4B, ZNF821, DHFR2, FAM228A, LYPD5, MUC21, SPTBN1, ADGRL1, ABI2, FAM8A1, NKD1, C14orf119, TREM1, FLAD1, PRDX2, GOPC, TRAF1, ZNF2, SLC25A37, CHRNB4, AP1AR, RNGTT, TSPAN15,
CCNL2, DLL1, LURAP1, CA5B, SMYD1, CCR2, CLPB, FADS1, PSAPL1, THRSP, IER5L, KLK3, ZNF592, SLC9A6, EDA2R, NOD2, CCL18, SMIM3, PPP1R16B, BHLHE22, EPOP, ARHGAP17, CDK3, ITGB2, C1QTNF6,
DPM2, SIM2, SYVN1, ZNF503, ATAD3A, DGKZ, MEGF6, HAND1, ZNF775, NR2F2, YIPF2, CARD14, EN1, PTOV1, PPM1K, MAGIX, MAPKAP1, DIO1, GNAO1, PNMA3, SEPHS1, IKZF4, HMGXB3, FTSJ1, NMUR1,
SLC30A2, SGPP1, GPLD1, TSEN2, HEY2, LIMD1, MYADML2, TMEM254, PEBP1, PDGFB, LMNA, NCR1, USP33, TMEM158, ZHX2, SMPD4, ZNF80, ACTR1A, GALNT2, C3orf18, AP3M2, ASH1L, RALB, ZNF75D, CRISPLD1,
MPI, TRAPPC8, CDK5R2, DNAJB12, NBPF3, ADGRB1, PIGS, RUNX1, KCNIP2, SH3RF1, HAPLN4, PYCR1, AQP6, PTGER3, CTTNBP2NL, PIK3C2B, SH3GLB2, SLC6A8, CRY2, KATNIP, TNFAIP1, AKTIP, NCDN, ABCA3, EPB41L2,
TMCC2, STEAP3, EDNRB, AIFM2, HIRIP3, SLC39A13, SLC35F3, GJB1, ZNF197, NBPF14, CPTP, DSTYK, N4BP3, MAP3K13, SH3BP5, CDON, TAFAZZIN, S100A14, UBE3B, RRP7A, ZMAT4, POM121, SH2D7, ZBTB47, ME2,
DDN, WFIKKN2, GOLGA3, LRRC55, HPCAL4, DDB1, POM121C, KCNK3, ADGRE5, CCL21, TMEM105, DNAJC27, KPNB1, PAGR1, TNFAIP2, MAN2A2, AACS, ZDHHC9, ATP11A, SNAI2, POLE, NBPF15, LYPD1, ARL8A, CHST10,
MAP2K1, RMND5B, SMG5, TOMM40L, TRIM39, C5orf47, DEFB132, GIPC1, MYO5C, NHLH2, FOXN2, UEVLD, ZNF229, TSTD2, STN1, ADCY5, RUNX2, NCBP3, TCIM, BRWD1, HCN4, CFAP184, EVC, PCLAF, NAT14,
TRANK1, FFAR3, STX6, PLEKHA6, PLEKHM3, TRIM41, VAX1, KLK2, GRAMD4, CDX1, NFATC4, PDRG1, PLPPR2, RNF168, INKA2, CFHR5, FOSL2, HERC2, HTT, TPRG1, SLC26A1, FAM91A1, ZNF680, ZNF208, SLC46A1,
B4GALNT3, CST9, FBXO24, SOCS7, FANCI, CBX1, TNFRSF1B, FKBP8, AGPAT1, ZMYND12, KCNJ8, LBP, IHH, AQP10, VPS26B, OGFOD3, KREMEN1, ZNF532, WNT5B, FADS2, HHIPL1, TBCC, SLC44A2, ANKRD11, HES2,
IRX4, MRTO4, PTCD3, SERPINF2, LARP1, PIRT, LPIN3, TMEM144, SLC2A12, HERPUD2, UBQLN4, NFYA, ZNRF1, HDAC5, SLC6A3, APOL2, EMILIN2, ZSWIM4, ZBED1, ZNF681, HTR1D, MAVS, DIAPH1, NT5DC1, AP2B1,
FAM43A, BCAS1, ARRDC3, TSPAN4, RPE, PTER, RLBP1, FEZ1, LTO1, CMTR1, PDE1C, CAMK1G, IGF2R, RSPO1, SESN2, OLIG3, ZC3H7B, MYBPC3, PANK3, TAF1, GNL1, TMEM109, TSHR, SHOX, EPB41,
RBM7, TTYH2, ELN, SECISBP2, MPST, CMTM4, KCNC1, LOC100505549, DHRS9, AP1B1, NXPH3, PRKDC, CPSF7, GIPC3, TM4SF4, DMRTA2, APH1A, ATP2B2, UBE2D4, OSBPL5, LRRC27, UMPS, OVCA2, ITK, TMED1,
RPEL1, SLC6A15, ITGB1BP2, TTC5, CEMIP2, TOMM22, CA3, TMEM8B, NBPF11, KIRREL3, RABGAP1, SPIRE2, TRMT9B, TUFT1, NUP62, FRA10AC1, TRMT5, DPH1, RABL6, UNC5A, POMT2, CDC25A, RNF222, ARHGDIA, CYTIP,
TSC22D1, MAPKBP1, SENP2, NUDCD3, TRIM35, KLK12, MRPL35, SBF2, ILDR2, DROSHA, PYGL, ZFP1, RASSF3, ST3GAL1, SETD4, VENTX, NKAIN1, KLHL29, HTRA2, ADRB1, PPIP5K1, EIF4EBP2, PPP4R1, LSM8, TSC1,
ENHO, PLD2, PPP1R3D, TRMT6, MUCL3, NCOA5, GORASP1, OTULIN, ASXL2, ERBB3, CDC123, TGFA, P2RY6, ZNF135, POU2AF1, ARHGAP23, ZMIZ2, PKLR, TRMT61A, SLC26A2, ITPK1, CLCA2, TRIM65, ITGA5, ERLIN2,
TSPAN33, KLHL33, GJA5, SV2B, UBE2K, CCDC93, TKT, IL13, JUN, ZNF106, C3orf70, TTC19, TAB3, ZNF778, TNFAIP3, ADCY6, TMIE, PXK, TRIM31, EPHB4, POLA1, WT1, C9orf85, MSRB1, MED1,
VMAC, TTF2, SIKE1, ACOX1, MGST1, PRICKLE2, MNT, CD276, PCTP, MYOM3, OPALIN, LRRC8A, PLEKHG7, SMYD5, ANKRD27, SLCO4C1, TMC8, CNTLN, CFLAR, ATF6B, TMEM135, DNAJA4, PMAIP1, TAB1, STIM1,
CSRNP2, SAT2, LENG9, TBC1D4, PMVK, HEBP1, GDF6, CERT1, RETREG3, ZCCHC3, STK11, WHR1, RNF10, PIGH, MEX3C, CDH23, AAK1, PRKD1, STK33, PDXDC1, SDR16C5, SERTAD2, FAM43B, SMARCA5, KRTAP17-1
